Organism: Homo sapiens
Source: Enrichr library Rummagene signatures
Set type: gene sets mined from supplementary tables of open-access papers
Resource: https://rummagene.com/

Labelled down (79):
- MYT1L (myelin transcription factor 1 like)
- PRDM16 (PR/SET domain 16)
- NR1H4 (nuclear receptor subfamily 1 group H member 4)
- SSB (small RNA binding exonuclease protection factor La)
- PIWIL2 (piwi like RNA-mediated gene silencing 2)
- SMARCA4 (SWI/SNF related BAF chromatin remodeling complex subunit ATPase 4)
- OVOL1 (ovo like transcriptional repressor 1)
- RAB27A (RAB27A, member RAS oncogene family)
- NR5A2 (nuclear receptor subfamily 5 group A member 2)
- POLR2A (RNA polymerase II subunit A)
- TADA3 (transcriptional adaptor 3)
- TCIRG1 (T cell immune regulator 1, ATPase H+ transporting V0 subunit a3)
- RASD1 (ras related dexamethasone induced 1)
- PSMD7 (proteasome 26S subunit, non-ATPase 7)
- NUP88 (nucleoporin 88)
- MNDA (myeloid cell nuclear differentiation antigen)
- YAP1 (Yes1 associated transcriptional regulator)
- HSBP1 (heat shock factor binding protein 1)
- SRPK1 (SRSF protein kinase 1)
- SREBF2 (sterol regulatory element binding transcription factor 2)
- YTHDF2 (YTH N6-methyladenosine RNA binding protein F2)
- HEXIM1 (HEXIM P-TEFb complex subunit 1)
- NOTCH3 (notch receptor 3)
- TRIM9 (tripartite motif containing 9)
- RTF1 (RTF1 homolog, Paf1/RNA polymerase II complex component)
- LUC7L2 (LUC7 like 2, pre-mRNA splicing factor)
- RUNX1 (RUNX family transcription factor 1)
- TRIM25 (tripartite motif containing 25)
- RNF40 (ring finger protein 40)
- INPPL1 (inositol polyphosphate phosphatase like 1)
- TGIF1 (TGFB induced factor homeobox 1)
- SCRT2 (scratch family transcriptional repressor 2)
- PRRX1 (paired related homeobox 1)
- MED12 (mediator complex subunit 12)
- NFYC (nuclear transcription factor Y subunit gamma)
- MSX2 (msh homeobox 2)
- SRCAP (Snf2 related CREBBP activator protein)
- SMARCC1 (SWI/SNF related BAF chromatin remodeling complex subunit C1)
- TRAF7 (TNF receptor associated factor 7)
- SLC9A1 (solute carrier family 9 member A1)
- RPS2 (ribosomal protein S2)
- PYHIN1 (pyrin and HIN domain family member 1)
- OTUD7B (OTU deubiquitinase 7B)
- SAFB (scaffold attachment factor B)
- PRLR (prolactin receptor)
- SMARCB1 (SWI/SNF related BAF chromatin remodeling complex subunit B1)
- TCF3 (transcription factor 3)
- JUN (Jun proto-oncogene, AP-1 transcription factor subunit)
- PAWR (pro-apoptotic WT1 regulator)
- PINK1 (PTEN induced kinase 1)
- ZNF593 (zinc finger protein 593)
- NEUROD1 (neuronal differentiation 1)
- CAVIN1 (caveolae associated protein 1)
- YWHAQ (tyrosine 3-monooxygenase/tryptophan 5-monooxygenase activation protein theta)
- TRIM32 (tripartite motif containing 32)
- MORF4L2 (mortality factor 4 like 2)
- SNCA (synuclein alpha)
- REL (REL proto-oncogene, NF-kB subunit)
- MYBBP1A (MYB binding protein 1a)
- IGF2 (insulin like growth factor 2)
- SMARCD1 (SWI/SNF related BAF chromatin remodeling complex subunit D1)
- RAB2A (RAB2A, member RAS oncogene family)
- OLFM1 (olfactomedin 1)
- NUP85 (nucleoporin 85)
- HSPA8 (heat shock protein family A (Hsp70) member 8)
- WDR5 (WD repeat domain 5)
- SNX6 (sorting nexin 6)
- SEMA3E (semaphorin 3E)
- NUCLEOLIN (nucleolin multifunctional protein)
- TRIM38 (tripartite motif containing 38)
- MYO1C (myosin IC)
- PRKRA (protein activator of interferon induced protein kinase EIF2AK2)
- RBM39 (RNA binding motif protein 39)
- JUP (junction plakoglobin)
- SFPQ (splicing factor proline and glutamine rich)
- ZC3H12A (zinc finger CCCH-type containing 12A)
- PSMD2 (proteasome 26S subunit ubiquitin receptor, non-ATPase 2)
- XRCC6 (X-ray repair cross complementing 6)
- LMNA (lamin A/C)

Gene set: PMC6547541-13059 2019 1713 MOESM2 ESM.xlsx-Betw DN-Unnamed 53
Study: PMC6547541
